GO term: mitochondrial fragmentation involved in apoptotic process
Species: Canis lupus familiaris
Database: Gene Ontology annotations
Description: The change in the morphology of the mitochondria in an apoptotic cell from a highly branched network to a fragmented vesicular form.
Identifier: GO:0043653
Parent terms: is a apoptotic mitochondrial changes
Aspect: biological process
Evidence codes: IBA biological aspect of ancestor; IEA electronic annotation

Genes annotated directly (5):
- A0A8I3MHY8: involved in, IBA
- LOC119868890 (dynamin-1-like protein): involved in, IBA; IEA
- DNM1L (dynamin 1 like): involved in, IBA; IEA
- BNIP3L (BCL2 interacting protein 3 like): involved in, IBA
- BNIP3 (BCL2 interacting protein 3): involved in, IBA; IEA

Genes annotated directly: involved in, IEA (7):
A0A8I3P6Z7, ATG3, CCAR2, ERBB4, FIS1, PTPMT1, VPS35
